# BALAMAPIMOD

Organism: Homo sapiens
Source: DGIdb

Targets (4):
- MAP2K1 (mitogen-activated protein kinase kinase 1): inhibitor; ChEMBL
- MAP2K2 (mitogen-activated protein kinase kinase 2): inhibitor; ChEMBL
- RAF1 (Raf-1 proto-oncogene, serine/threonine kinase): inhibitor; GuideToPharmacology
- SRC (SRC proto-oncogene, non-receptor tyrosine kinase): inhibitor; GuideToPharmacology
